Organism: Rattus norvegicus
Source: Rat Genome Database disease ontology annotations
Evidence codes: ISO sequence orthology

Genes annotated directly (1):
- Abcb4 (ATP binding cassette subfamily B member 4): ISO PMID:17852852

Disease: chronic cholangitis
Identifier: DOID:9439
Parent terms: is a cholangitis
